Organism: Mus musculus
Source: Enrichr library WikiPathways 2016
Set type: genes taking part in a curated pathway
Resource: http://www.wikipathways.org/index.php/Download_Pathways

Genes (30):
- Ppp2r1b (protein phosphatase 2, regulatory subunit A, beta)
- Gys1 (glycogen synthase 1, muscle)
- Ppp2r5e (protein phosphatase 2, regulatory subunit B', epsilon)
- Ppp2r5b (protein phosphatase 2, regulatory subunit B', beta)
- Gsk3b (glycogen synthase kinase 3 beta)
- Pygm (muscle glycogen phosphorylase)
- Ppp2cb (protein phosphatase 2 (formerly 2A), catalytic subunit, beta isoform)
- Agl (amylo-1,6-glucosidase, 4-alpha-glucanotransferase)
- Gbe1 (1,4-alpha-glucan branching enzyme 1)
- Ppp2r2c (protein phosphatase 2, regulatory subunit B, gamma)
- Ppp2r5a (protein phosphatase 2, regulatory subunit B', alpha)
- Gys2 (glycogen synthase 2)
- Phkb (phosphorylase kinase beta)
- Ppp2ca (protein phosphatase 2 (formerly 2A), catalytic subunit, alpha isoform)
- Ppp2r5d (protein phosphatase 2, regulatory subunit B', delta)
- Phka1 (phosphorylase kinase alpha 1)
- Ptpa (protein phosphatase 2 protein activator)
- Pgm1 (phosphoglucomutase 1)
- Ppp2r2a (protein phosphatase 2, regulatory subunit B, alpha)
- Phkg1 (phosphorylase kinase gamma 1)
- Pygb (brain glycogen phosphorylase)
- Phka2 (phosphorylase kinase alpha 2)
- Ppp2r2b (protein phosphatase 2, regulatory subunit B, beta)
- Gsk3a (glycogen synthase kinase 3 alpha)
- Ugp2 (UDP-glucose pyrophosphorylase 2)
- Ppp2r3a (protein phosphatase 2, regulatory subunit B'', alpha)
- Phkg2 (phosphorylase kinase, gamma 2 (testis))
- Ppp2r1a (protein phosphatase 2, regulatory subunit A, alpha)
- Gyg1 (glycogenin 1)
- Pygl (liver glycogen phosphorylase)

Gene set: Glycogen Metabolism Mus musculus WP317
